Transcription factor: SRCAP (Snf2 related CREBBP activator protein)
Species: Homo sapiens
Database: ChEA3 tissue library, prostate
Content: genes co-expressed with the factor in samples of this tissue

Co-expressed genes (300):
KMT2D SETD1B SRRM2 EP400 NCOR2 CREBBP PKD1P6 MGRN1 PKD1 MLLT6 PKD1P1 BICRA RP11-958N24.1 LRP1 MTCL2 ZZEF1 ZNF592 HECTD4 MLXIP MBD6 IGSF9B ZNF609 TNRC18 SIPA1L3 KATNIP
RAI1 KMT2B PRR12 GTF3C1 SEC16A CCDC88C PTPRS RP11-5A19.5 TSC2 FOXP4 ATN1 RP11-192H23.4 FBRSL1 SGSH CLEC16A ZMIZ1 SMARCC2 WNK1 FBRS NFIC KDM4B DTX2P1 NUMA1 MADD MYO15B
MCF2L BBS5 SAMD4B MAU2 CABIN1 TACC2 HERC2 MAPK8IP3 AMDHD1 CACNA1C CRAMP1 LMF1 ARHGEF17 EHMT1 LA16C-431H6.6 BAHCC1 SHANK2 CICP14 ARID1A ZC3H4 RREB1 RP11-1212A22.1 GOLGA3 PRRC2B EVC
WNK2 PLEKHM1P1 YLPM1 ULK1 EP300 SYT7 PHF12 TRRAP TEP1 FBXL8 SETBP1 PNPLA7 DNAH1 PACS1 TET3 SNRNP70 MRTFB DNHD1 RNF213 SIK2 FOXK1 CIITA CDHR5 RAB11FIP3 MECP2
LENG8 PPP1R13B CLK3 ZBTB16 VPS53 MZF1 DMWD TBC1D16 MAML1 ARHGAP17 PHRF1 CCDC57 TNRC6C PIP5K1C TUBGCP6 TNS2 C15orf40 SLC22A20P NCKAP5L CSPG4P10 ZFHX2 PACS2 DIP2C C2CD3 GTF2IP13
MS4A4E RABEP2 SF1 TMEM63A NR4A1 NISCH TLE3 BAZ2A PIEZO1 TOM1L2 UBAP1L SGSM2 FYCO1 PER1 NPIPB3 HSF4 CACNA1H MEF2D EFCAB12 SH2B1 BRD4 UBR4 TNS1 ADCY6 GAK
PROSER3 EP400P1 CYBC1 CUX2 TRPV1 PROB1 HCFC1 TMEM198B CSNK1D OBSCN BRF1 NEIL1 ITPKB KLC1 RNASE10 AL589743.1 WWP2 CGNL1 RASEF KANSL1 PPP1R26P1 FLCN HIC1 ZNF469 MIDEAS
RTEL1-TNFRSF6B MAN2C1 CDK12 HDAC4 ERC1 PIGL SLC38A9 DOT1L DIP2A NCOA6 GOLGA2P7 FAM193A SPDYE16 AKNA ASPG ANO7 CNOT12 UVSSA POLR3E CSAD SYMPK EME2 EXD3 KLHL29 ZC3H7B
VMAC SNED1 NFASC MARK2 ZNF423 AKAP13 TRIM66 RP11-274B21.3 LTBP4 GTPBP1 RP11-274B21.4 PLXNB2 MARF1 MNT RP11-152F13.13 RIN3 RPTOR SEMA4D CIC LTBP3 CCDC154 GIGYF1 DOCK6 TNRC6A PHLDB1
MAP1A KIAA1671 ACACB SLC27A1 WDR90 TBC1D10C EVL NRIP2 SVIL AKT2 DACH1 METTL21A SLC25A42 RERE ATXN2 TRAPPC12 VPS13D HIVEP3 CHD3 GRIN1 RAB11FIP1P1 MAP3K12 CAMSAP3 RP11-384K6.6 LRRC37A4P
WDFY4 CEP170B CRY2 NUTM2B SDK2 HERC1 NATD1 TRPM4 POGZ ACIN1 KMT2A PKNOX2 CYP2D6 SYNRG HIPK2 AC005077.14 SORBS1 ASH1L CRACR2A SLC16A8 BCL9 SMG6 RP11-216M21.1 ELOA3P FOXJ2
SETD1A CREB3L1 SPEN INO80E MACF1 MTMR3 NPIPA1 NUTM2D BRPF3 CRTC3 IQSEC1 LRCH4 DOP1B SOX13 ZBTB4 AMBRA1 FOS TSPOAP1 KDM6B MYH7B SIN3B ZXDC STAG3L3 NLRC5 B3GAT1
